SLC16A14 (Homo sapiens): relations recorded in curated interaction databases

SLC16A14 interacts with BRCA2 (BioGRID) [PMID 27433848]; GNAQ (IntAct/BioGRID) [PMID 26186194, 28514442]; HNRNPL (BioGRID) [PMID 28611215]; SVIP (IntAct/BioGRID) [PMID 28514442]; YES1 (BioGRID) [PMID 26186194].